GO term: mechanosensitive potassium channel activity
Species: Bos taurus
Database: Gene Ontology annotations
Description: Enables the transmembrane transfer of a potassium ion by a channel that opens in response to a mechanical stress.
Identifier: GO:0098782
Synonyms: mechanically-gated potassium channel activity
Parent terms: is a potassium channel activity; is a mechanosensitive monoatomic cation channel activity
Aspect: molecular function
Evidence codes: IEA electronic annotation

Genes annotated directly (2):
- KCNK10 (potassium two pore domain channel subfamily K member 10): enables, IEA
- KCNK4 (potassium two pore domain channel subfamily K member 4): enables, IEA
